Organism: Mus musculus
Source: miEAA, MNDR precursor

microRNAs (2):
mmu-mir-210, mmu-mir-34a

microRNA set: Cholangiocarcinoma
